# histone methyltransferase activity

Organism: Xenopus tropicalis
Source: Gene Ontology annotations
Aspect: molecular function
Evidence codes: IBA biological aspect of ancestor; IEA electronic annotation; ISS sequence or structural similarity

Catalysis of the reaction: S-adenosyl-L-methionine + histone = S-adenosyl-L-homocysteine + methyl-histone. Histone methylation generally occurs on either an arginine or a lysine residue.

Genes annotated directly (2):
- prmt1 (protein arginine methyltransferase 1): enables, ISS; IBA
- prmt2 (protein arginine methyltransferase 2): enables, IEA; IBA

Genes annotated directly: enables, IEA (18):
- ash1l (ash1 (absent, small, or homeotic)-like)
- ehmt1 (euchromatic histone-lysine N-methyltransferase 1)
- ehmt2 (euchromatic histone-lysine N-methyltransferase 2)
- ezh1 (enhancer of zeste 1 polycomb repressive complex 2 subunit)
- ezh2 (enhancer of zeste 2 polycomb repressive complex 2 subunit)
- nsd1 (nuclear receptor binding SET domain protein 1)
- nsd2 (nuclear receptor binding SET domain protein 2)
- nsd3 (nuclear receptor binding SET domain protein 3)
- prdm2 (PR domain containing 2, with ZNF domain)
- prdm6 (PR domain 6)
- setd2 (SET domain containing 2)
- setd4 (SET domain containing 4)
- setdb1 (SET domain bifurcated 1)
- setdb2 (SET domain bifurcated 2)
- setmar (SET domain and mariner transposase fusion gene)
- smyd2 (SET and MYND domain containing 2)
- smyd3 (SET and MYND domain containing 3)
- suv39h2 (suppressor of variegation 3-9 homolog 2)

Genes annotated directly: enables, ISS (4):
ntmt1, prmt6, setd7, kmt5a

Genes annotated directly: enables, IBA (4):
prmt3, prmt9, prmt8, prmt7

Further genes annotated to more specific terms (19):
- carm1 (coactivator associated arginine methyltransferase 1)
- carm1l (coactivator associated arginine methyltransferase 1 like)
- dot1l (DOT1-like histone H3K79 methyltransferase)
- fbl (fibrillarin)
- kmt2a (lysine methyltransferase 2A)
- kmt2b (lysine methyltransferase 2B)
- kmt2c (lysine methyltransferase 2C)
- kmt2d (lysine methyltransferase 2D)
- kmt5b (lysine methyltransferase 5B)
- kmt5c (lysine (K)-specific methyltransferase 5C)
- LOC116406437 (SET and MYND domain-containing protein 5-like)
- mettl23 (methyltransferase 23, arginine)
- prmt5 (protein arginine methyltransferase 5)
- setd1a (SET domain containing 1A)
- setd1b (SET domain containing 1B)
- setd3 (SET domain containing 3, actin N3(tau)-histidine methyltransferase)
- smyd1 (SET and MYND domain containing 1)
- smyd5 (SMYD family member 5)
- suv39h1 (suppressor of variegation 3-9 homolog 1)

Identifier: GO:0042054
Synonyms: histone methylase activity; histone N-methyltransferase activity
Parent terms: is a protein methyltransferase activity; is a histone modifying activity
Child terms with annotated genes: histone H3 methyltransferase activity (32); histone H4 methyltransferase activity (10); histone H2A methyltransferase activity (2)
